Rhizomelic chondrodysplasia punctata type 1
Homo sapiens, Enrichr library Rare Diseases AutoRIF ARCHS4 Predictions

Set type: genes associated with a disease
Resource: https://amp.pharm.mssm.edu/geneshot/

Genes (200):
ABCA2 ADIPOR2 AFF4 AHCYL1 AK5 AKAP11 ALDH3A2 ALKBH5 ANLN AP2B1 APP ARFGEF2 ARHGAP21 ARHGAP35 ARHGEF12 ARHGEF37 ARPP19 ATP2A2 ATP8A1 ATPAF1 ATRN BCL2L2 BIRC6 BLTP1 BLTP2
BPNT2 BTBD1 BTBD3 CANX CAPRIN1 CARNS1 CDC42BPB CDC50A CHADL CLCN3 CLDND1 CLTC CLTCL1 CNP CNTNAP4 COBL CTNNA1 CTNNB1 DAAM2 DAG1 DBNDD2 DCAF6 DIP2B DLG1 DMXL1
DNAJB2 DNAJC6 DST DYNC1H1 DYNC1LI2 DYNLL2 ECPAS EDIL3 EFR3A EIF4B ENDOD1 EPDR1 ERBIN ERMN FAM168A FAM168B FGF1 FMNL2 FUBP3 GLUD1 GNG12 GPR107 GPR158 GPR37 GPRC5B
GTF2IP4 HAPLN2 HDLBP HECTD1 HIPK2 HS2ST1 HSDL2 HSPA2 HTT HUWE1 IARS2 ICE1 IPO7 ITGAV KCTD3 KIF13A KIF1B KIF1C KIF5B KTN1 LAMP2 LANCL1 LDHD LGI3 LIMCH1
LMAN1 LPAR1 LPGAT1 LRPPRC MACF1 MAG MAP4 MAP6D1 MAP7 MBNL2 MBP MFN2 MIB1 MOBP MPDZ MPRIP MTURN MYO5A MYRF NACC2 NCKAP1 NDFIP1 NDUFS1 NF1 NFE2L1
NOMO1 NR1D2 NRSN1 OPA1 OPALIN OSBP OSBPL1A PACSIN3 PAFAH1B1 PANK3 PFKM PGM1 PHKA1 PKP4 PLEKHB1 PLEKHH1 PPP1R3C PPP3R1 PREPL PRKAR1A PRKCE PRUNE2 PSD3 PTK2 PTPN11
QKI RAD23B RALGAPB RAPGEF5 SAMD4A SCARB2 SCRN1 SECISBP2L SEPTIN4 SEPTIN8 SETD7 SHISA4 SLAIN1 SLK SNX19 SORT1 SPTAN1 SPTBN1 STRN TEAD1 TEF TEX2 TJP1 TM9SF3 TMED7
TMEM144 TMEM235 TOMM20 TPPP TRIP12 TWF1 UBE2H UBE3C UBQLN1 UBR3 UHMK1 UNC13B USO1 USP13 USP24 VPS13D VWA8 WDFY3 WNK1 YWHAG ZFP91 ZFYVE9 ZNF24 ZNF664 ZYG11B
